# Rbp2 (retinol binding protein 2, cellular)

Organism: Mus musculus
Source: ChIP-Atlas target genes
Method: ChIP-seq peaks within 1 kb of the transcription start site, averaged over public experiments; at most 1,000 genes are listed

Genes ranked by mean peak score (4):
Vmn2r4, Crebzf, Oasl1, Asmt
